# Hepatitis c chronic

Organism: Homo sapiens
Source: miEAA, MNDR precursor

microRNAs (410):
hsa-mir-708, hsa-mir-561, hsa-mir-106a, hsa-mir-208b, hsa-mir-298, hsa-mir-499b, hsa-mir-200c, hsa-mir-574, hsa-mir-130b, hsa-mir-711, hsa-mir-92b, hsa-let-7b, hsa-mir-34b, hsa-mir-127, hsa-mir-652, hsa-mir-137, hsa-mir-181d, hsa-mir-379, hsa-mir-301b, hsa-mir-3151, hsa-mir-511, hsa-mir-451a, hsa-mir-508, hsa-mir-648, hsa-let-7i,
hsa-mir-1224, hsa-mir-518b, hsa-mir-142, hsa-mir-22, hsa-mir-423, hsa-mir-377, hsa-mir-495, hsa-mir-339, hsa-mir-297, hsa-mir-30e, hsa-let-7c, hsa-mir-567, hsa-mir-744, hsa-mir-432, hsa-mir-93, hsa-mir-873, hsa-mir-193b, hsa-mir-490, hsa-mir-571, hsa-mir-378e, hsa-mir-621, hsa-mir-384, hsa-mir-187, hsa-mir-190b, hsa-mir-520b,
hsa-mir-145, hsa-mir-584, hsa-mir-520f, hsa-mir-675, hsa-mir-140, hsa-mir-345, hsa-mir-338, hsa-mir-595, hsa-mir-365a, hsa-let-7g, hsa-mir-181c, hsa-mir-326, hsa-mir-518e, hsa-mir-146b, hsa-mir-410, hsa-mir-659, hsa-mir-1471, hsa-mir-617, hsa-mir-25, hsa-mir-627, hsa-mir-299, hsa-mir-519d, hsa-mir-1909, hsa-mir-1256, hsa-mir-3940,
hsa-mir-132, hsa-mir-526b, hsa-mir-498, hsa-mir-484, hsa-mir-1234, hsa-mir-449b, hsa-mir-337, hsa-mir-663b, hsa-mir-564, hsa-mir-527, hsa-mir-19a, hsa-mir-499a, hsa-mir-148a, hsa-mir-599, hsa-mir-211, hsa-mir-96, hsa-mir-335, hsa-mir-1179, hsa-mir-183, hsa-mir-630, hsa-mir-202, hsa-mir-95, hsa-mir-452, hsa-mir-141, hsa-mir-193a,
hsa-mir-1183, hsa-mir-1305, hsa-mir-513b, hsa-mir-640, hsa-mir-1286, hsa-mir-1322, hsa-mir-323b, hsa-mir-501, hsa-mir-149, hsa-mir-32, hsa-mir-4306, hsa-mir-29a, hsa-mir-151b, hsa-mir-302a, hsa-mir-944, hsa-mir-191, hsa-mir-378c, hsa-mir-222, hsa-mir-502, hsa-mir-1293, hsa-mir-577, hsa-mir-1202, hsa-mir-517c, hsa-mir-760, hsa-mir-874,
hsa-mir-505, hsa-mir-455, hsa-mir-525, hsa-mir-551a, hsa-mir-487b, hsa-mir-611, hsa-mir-331, hsa-mir-1275, hsa-mir-520e, hsa-mir-429, hsa-mir-608, hsa-mir-1915, hsa-mir-642a, hsa-mir-650, hsa-mir-589, hsa-mir-330, hsa-mir-658, hsa-mir-590, hsa-mir-23b, hsa-mir-625, hsa-mir-632, hsa-mir-10b, hsa-mir-381, hsa-mir-449c, hsa-mir-532,
hsa-mir-33b, hsa-mir-216b, hsa-mir-765, hsa-mir-342, hsa-mir-136, hsa-mir-21, hsa-mir-302c, hsa-mir-146a, hsa-mir-1299, hsa-mir-767, hsa-mir-17, hsa-mir-367, hsa-mir-1260a, hsa-let-7e, hsa-mir-34c, hsa-mir-144, hsa-mir-424, hsa-mir-200a, hsa-mir-552, hsa-mir-340, hsa-mir-575, hsa-mir-519c, hsa-mir-1469, hsa-mir-320e, hsa-mir-1181,
hsa-mir-660, hsa-mir-3186, hsa-mir-16-1, hsa-mir-766, hsa-mir-99b, hsa-mir-34a, hsa-mir-300, hsa-mir-1827, hsa-mir-431, hsa-mir-29c, hsa-mir-382, hsa-mir-217, hsa-mir-106b, hsa-mir-598, hsa-mir-513c, hsa-mir-33a, hsa-mir-922, hsa-mir-612, hsa-mir-373, hsa-mir-642b, hsa-mir-375, hsa-mir-20b, hsa-mir-369, hsa-mir-1249, hsa-mir-199b,
hsa-mir-518f, hsa-mir-139, hsa-mir-221, hsa-mir-593, hsa-mir-361, hsa-mir-370, hsa-mir-215, hsa-mir-1297, hsa-mir-662, hsa-mir-638, hsa-mir-485, hsa-mir-371a, hsa-mir-492, hsa-mir-520g, hsa-mir-933, hsa-mir-655, hsa-mir-942, hsa-mir-214, hsa-mir-646, hsa-mir-500b, hsa-mir-2355, hsa-mir-1303, hsa-mir-372, hsa-mir-30d, hsa-mir-1323,
hsa-mir-520a, hsa-mir-383, hsa-mir-1287, hsa-mir-500a, hsa-mir-637, hsa-mir-31, hsa-mir-135b, hsa-mir-641, hsa-mir-216a, hsa-mir-517a, hsa-mir-1271, hsa-mir-629, hsa-mir-600, hsa-mir-26b, hsa-mir-27b, hsa-mir-150, hsa-mir-1180, hsa-mir-448, hsa-mir-622, hsa-mir-155, hsa-mir-1247, hsa-mir-582, hsa-mir-378a, hsa-mir-935, hsa-mir-548c,
hsa-mir-635, hsa-mir-223, hsa-mir-15b, hsa-mir-524, hsa-mir-769, hsa-mir-615, hsa-mir-610, hsa-mir-328, hsa-mir-422a, hsa-mir-374b, hsa-mir-30a, hsa-mir-374a, hsa-mir-184, hsa-mir-147b, hsa-mir-186, hsa-mir-497, hsa-mir-18b, hsa-mir-542, hsa-mir-320a, hsa-mir-208a, hsa-mir-325, hsa-mir-28, hsa-mir-125a, hsa-mir-522, hsa-mir-376c,
hsa-mir-18a, hsa-mir-614, hsa-mir-20a, hsa-mir-98, hsa-mir-302d, hsa-mir-520c, hsa-mir-143, hsa-mir-519e, hsa-mir-569, hsa-mir-654, hsa-mir-1258, hsa-mir-885, hsa-mir-503, hsa-mir-1231, hsa-mir-636, hsa-mir-483, hsa-mir-1229, hsa-mir-1245b, hsa-mir-204, hsa-mir-449a, hsa-mir-454, hsa-mir-100, hsa-mir-301a, hsa-mir-4257, hsa-mir-182,
hsa-mir-224, hsa-mir-548b, hsa-mir-628, hsa-mir-718, hsa-mir-147a, hsa-mir-151a, hsa-mir-506, hsa-mir-657, hsa-mir-1245a, hsa-mir-596, hsa-mir-302b, hsa-mir-302e, hsa-let-7d, hsa-mir-378g, hsa-mir-425, hsa-mir-487a, hsa-mir-362, hsa-mir-489, hsa-mir-663a, hsa-mir-107, hsa-mir-619, hsa-mir-493, hsa-mir-134, hsa-mir-523, hsa-mir-494,
hsa-mir-411, hsa-mir-507, hsa-mir-1301, hsa-mir-421, hsa-mir-23a, hsa-mir-544a, hsa-mir-671, hsa-mir-544b, hsa-mir-518c, hsa-mir-583, hsa-mir-205, hsa-mir-302f, hsa-mir-504, hsa-mir-520d, hsa-mir-1207, hsa-mir-520h, hsa-mir-488, hsa-mir-1296, hsa-mir-126, hsa-mir-668, hsa-mir-212, hsa-mir-938, hsa-mir-346, hsa-mir-206, hsa-mir-605,
hsa-mir-3196, hsa-mir-1228, hsa-mir-185, hsa-mir-557, hsa-mir-210, hsa-mir-433, hsa-mir-647, hsa-mir-510, hsa-mir-633, hsa-mir-2110, hsa-mir-154, hsa-mir-323a, hsa-mir-198, hsa-mir-624, hsa-mir-133b, hsa-mir-10a, hsa-mir-148b, hsa-mir-378h, hsa-mir-1273c, hsa-mir-1227, hsa-mir-200b, hsa-mir-365b, hsa-mir-545, hsa-mir-1266, hsa-mir-196b,
hsa-mir-758, hsa-mir-1246, hsa-mir-570, hsa-mir-602, hsa-mir-3148, hsa-mir-2861, hsa-mir-603, hsa-mir-378f, hsa-mir-451b, hsa-mir-592, hsa-mir-188, hsa-mir-190a, hsa-mir-378i, hsa-mir-1236, hsa-mir-409, hsa-mir-378b, hsa-mir-99a, hsa-mir-572, hsa-mir-15a, hsa-mir-661, hsa-mir-3163, hsa-mir-450b, hsa-mir-616, hsa-mir-591, hsa-mir-539,
hsa-mir-519b, hsa-mir-152, hsa-mir-363, hsa-mir-376b, hsa-mir-601, hsa-mir-27a, hsa-mir-491, hsa-mir-195, hsa-mir-197, hsa-mir-1290
